Relations of Homo sapiens DNPEP in curated interaction databases, through Pathway Commons

DNPEP interacts with AAR2 (BioGRID) [PMID 28515276]; ADAMTSL4 (IntAct/BioGRID/HPRD) [PMID 16189514]; AGR2 (BioGRID) [PMID 30575818]; AGT (HPRD) [PMID 12895663]; ANKRD39 (BioGRID) [PMID 33961781]; ANKRD40 (BioGRID) [PMID 33961781]; ANKS1A (BioGRID) [PMID 22863883]; ARHGEF7 (BioGRID) [PMID 33961781]; ASB3 (BioGRID) [PMID 24337577]; ASXL1 (BioGRID) [PMID 36180891]; ASXL2 (BioGRID) [PMID 36180891]; ASXL3 (BioGRID) [PMID 36180891]; BIRC3 (BioGRID) [PMID 30948266]; BIRC6 (BioGRID) [PMID 33961781]; C10orf88 (BioGRID) [PMID 33961781]; CFTR (IntAct) [PMID 29924966]; CSAG1 (IntAct) [PMID 32761762]; CSAG2 (IntAct) [PMID 32761762]; CSAG3 (IntAct) [PMID 32761762]; DBNL (IntAct/BioGRID) [PMID 17353931]; DGCR6 (BioGRID) [PMID 24722188]; DNAJB3 (BioGRID) [PMID 33961781]; DNAJC9 (IntAct/BioGRID) [PMID 27173435]; DOK2 (BioGRID) [PMID 33961781]; DUSP13A (BioGRID) [PMID 27432908].
DNPEP interacts with DUSP13B (BioGRID) [PMID 27432908]; EFTUD2 (BioGRID) [PMID 28515276]; EP300 (BioGRID) [PMID 33742100]; EPB41L5 (BioGRID) [PMID 33961781]; FAM131B (BioGRID) [PMID 33961781]; FAM133A (BioGRID) [PMID 33961781]; FMR1 (IntAct) [PMID 31413325]; GPX7 (BioGRID) [PMID 33961781]; GRN (IntAct) [PMID 26370502]; HSDL2 (IntAct/BioGRID) [PMID 27173435]; ISCA1 (BioGRID) [PMID 33961781]; KAT6A (BioGRID) [PMID 36180891]; KCTD12 (BioGRID) [PMID 22863883]; KDM6B (BioGRID) [PMID 30224337]; KIF3A (IntAct/BioGRID) [PMID 27173435]; KIF4A (IntAct/BioGRID) [PMID 17353931]; KRT31 (IntAct/BioGRID) [PMID 17353931]; KRT33A (IntAct/BioGRID) [PMID 17353931]; KRT36 (IntAct/BioGRID) [PMID 17353931]; KRT82 (IntAct/BioGRID) [PMID 17353931]; LGALS13 (IntAct/BioGRID) [PMID 28514442, 33961781]; LNX1 (IntAct/BioGRID) [PMID 25416956, 29892012, 32296183]; LRP3 (BioGRID) [PMID 33961781]; LRRC3B (BioGRID) [PMID 33961781]; LSR (BioGRID) [PMID 33961781].
DNPEP interacts with MAP1LC3B (BioGRID) [PMID 33545068]; MAPT (IntAct) [PMID 35063084]; MCM2 (BioGRID) [PMID 25963833]; MDFI (IntAct/BioGRID/HPRD) [PMID 16189514]; MECR (BioGRID) [PMID 35831314]; MPP1 (IntAct/BioGRID) [PMID 25416956, 32296183]; MPPED1 (IntAct/BioGRID) [PMID 26186194, 28514442, 33961781]; MSMB (BioGRID) [PMID 33961781]; MTPN (BioGRID) [PMID 33961781]; NELFCD (BioGRID) [PMID 17353931]; NF2 (BioGRID) [PMID 26549023]; PADI4 (IntAct) [PMID 17353931]; PAK5 (BioGRID) [PMID 31219614]; PIH1D1 (BioGRID) [PMID 28515276]; PLEKHA4 (BioGRID) [PMID 31091453]; PLOD2 (BioGRID) [PMID 22863883]; PPP1R12B (BioGRID) [PMID 33961781]; PPP1R21 (BioGRID) [PMID 33961781]; PRKN (BioGRID) [PMID 35256949, 35509820]; PTPN12 (BioGRID) [PMID 22863883]; RAB11A (IntAct/BioGRID) [PMID 28514442, 33961781]; RAB11B (IntAct/BioGRID) [PMID 26186194, 28514442, 33961781]; RBL1 (IntAct) [PMID 17353931]; RECQL4 (BioGRID) [PMID 29229926]; RRP8 (BioGRID) [PMID 33961781].
DNPEP interacts with SAMHD1 (BioGRID) [PMID 31797533]; SAT1 (IntAct/BioGRID/HPRD) [PMID 16189514]; SCAF8 (IntAct/BioGRID) [PMID 28514442, 33961781]; SIRT4 (IntAct) [PMID 25525879]; STAU1 (BioGRID) [PMID 30948266]; SURF6 (BioGRID) [PMID 33961781]; TAF15 (IntAct/BioGRID) [PMID 28514442, 33961781]; TBC1D4 (BioGRID) [PMID 17353931]; TMEM69 (BioGRID) [PMID 33961781]; TMLHE (BioGRID) [PMID 33961781]; TNNC2 (BioGRID) [PMID 33961781]; TNS3 (BioGRID) [PMID 22863883]; TOM1 (BioGRID) [PMID 33961781]; TP53BP1 (IntAct/BioGRID) [PMID 29656893]; TPI1 (BioGRID) [PMID 26344197]; TRIM47 (BioGRID) [PMID 22863883]; TRIM67 (BioGRID) [PMID 36215168]; UGP2 (BioGRID) [PMID 22939629]; UNC13A (IntAct) [PMID 17353931]; USP4 (BioGRID) [PMID 31219614]; XRCC4 (IntAct/BioGRID) [PMID 27173435]; ZRANB1 (BioGRID) [PMID 35944360].